Transcription factor: NR2F2 (nuclear receptor subfamily 2 group F member 2)
Species: Homo sapiens
Database: ChEA3 tissue library, hematopoietic
Content: genes co-expressed with the factor in samples of this tissue

Co-expressed genes (300):
CCL14, ACKR5, RPS10P28, FABP4, GPIHBP1, NR2F1, RP11-66B24.3, PSG7, FZD1, DNASE1L3, MUS81, NHS, MIPEPP1, CYTH2, EFNA1, HECW2, ACR, PLPP3, BTNL9, COQ10BP2, PDE8A, UBP1, PSG1, ACTN1, PALMD,
MATCAP2, WSCD2, MAPK8IP1, DNAI2, RP11-299L17.1, DENND2D, ARHGAP26, MADCAM1, LA16C-60G3.7, NRP2, TM4SF18, FBXO25, CLDN5, ADGRF5, IL33, AOC3, ADGRL4, CCDC152, CCL15-CCL14, RP4-673D20.6, KLHL17, TUT1, NLGN2, KMT2E, C7,
RASIP1, RP11-290L7.3, SEMA3A, SHANK3, SMTN, TEK, DUSP8P5, HEATR3, TSPAN12, LYVE1, TEAD4, C22orf42, SHC2, CD300LG, DUSP6, PPP1R8P1, EFNB2, EIF5, GPR107, RP4-738P11.4, ARHGEF15, FZD4, PPP1R35, NOTCH2P1, CFAP206,
KDR, EPAS1, PLPP1, KALRN, SNX9, ARRDC4, NLK, DLC1, ZACN, GDF2, NHSL3, FAM167B, TGM2, PCDHB3, GS1-44D20.1, S100A16, AC255361.1, HSPG2, UQCC2, TSPAN11, LMBRD2, RBMY2QP, REEP1, HEPH, PRICKLE2,
CTTNBP2, SLC39A1, LRIG3, SASH1, PDE2A, PRKCSH, RBM17P3, CXADR, FAM78B, BMP2, CTSL, PES1P2, LONRF3, SLC26A10P, NODAL, ANKRD20A4P, RBM17P2, LDB2, ZNF875, AGFG2, GALNT18, ETF1P1, KIAA0753, TBX18, PTGER1,
AFDN, PARP6, NID1, EPB41L1, TAS2R10, ANGPTL2, RPL21P5, SNRPGP9, RP11-477G18.2, NPR1, MAN1A2, GNG12, CYP27A1, SEPTIN8, CYP51A1P3, RELN, CBARP, CFAP184, BTNL3, RP11-805F19.4, STAB2, ROBO4, GTF2IP4, RPS15AP18, CEP290,
CPE, TMEM255B, FBXL7, PCDHAC2, C12orf42, CALB2, TMEM54, OR8H1, QSOX1, TCIM, MAGEA12, PCDH12, FAM43B, NF1P6, GIMAP6, SHC1, OR8I1P, PSG6, CTXN1, KIAA1217, ANO5, MAGEA6, MAGEA2, CDH5, ARSJ,
PHF2, RAPGEF5, C11orf96, ARHGEF25, LAMB1, RPL7P46, RP11-640N20.8, ICAM5, ABLIM3, HYAL2, DAB2, SLC3A2, PDLIM4, CARM1, ABCA6, SNRK, UBE2SP1, SH3GL1, PDK4, TOMM40, TEX14, SERPINH1, MAGI1, PCGF2, CDC42EP1,
IGF2, PLCD1, DUSP15, LIMCH1, SMARCA1, CDK10, C2orf72, FEV, LHB, HOXC9, COL21A1, UCK2, GLIS2, INS-IGF2, SPTBN2, RP11-392C20.1, PSG4, AP1S1, ALDH1A2, DVL1, RAMP2, HMGA1P1, ERICH2, DENND4B, KASH5,
BHLHE22, COLGALT2, LONP1, PRAME, FDX1P1, RP11-88E18.1, RHOXF2, PCSK9, ULBP1, SLC39A7, POLRMTP1, MAGEC1, OIT3, PLCG1, MYADML2, UBE2SP2, MAGEA9B, RAVER1, MAGEA2B, ECM1, CAVIN1, MAGEA3, RHOU, SLC9A3P2, MAF,
CHAC1, MAGEC2, NR5A2, CNOT12, MRPL41, FOXS1, AFP, NYAP1, TSHZ3, SIX5, SPATC1L, GABRQ, HJV, GAGE2A, IQCB2P, AC104389.2, NFE2L1, CPED1, NUP160, DIP2C, FCN3, SHOC1, TM9SF1, NIBAN2, VCAM1,
A2M, SLC18B1, GAGE12F, GAGE12G, PET100, PZP2P, ZNF146, HPGD, RANBP1, DIXDC1, REEP6, MRC1, AC012512.1, RAC3, CDC42EP5, PFDN6, TAF9, PLXNA1, MAPK12, FNDC4, ZNF787, ARHGAP39, CAMSAP2, MAGEB2, PSAT1
